Organism: Homo sapiens
Source: Probes & Drugs

Targets (14):
- ALDH1A1 (aldehyde dehydrogenase 1 family member A1): biochemical pActivity 4.9
- APBA1 (amyloid beta precursor protein binding family A member 1): biochemical pActivity 4.91
- CACNA1B (calcium voltage-gated channel subunit alpha1 B): biochemical pActivity 4.91
- CASP3 (caspase 3): biochemical pActivity 4.33
- CTSB (cathepsin B): covalent
- DDAH1 (dimethylarginine dimethylaminohydrolase 1): biochemical pActivity 4.88
- FFP: biochemical pActivity 5.3
- HTT (huntingtin): biochemical pActivity 4.45
- KDM4E (lysine demethylase 4E): biochemical pActivity 4.55
- LMNA (lamin A/C): biochemical pActivity 4.95
- MAPT (microtubule associated protein tau): biochemical pActivity 4.78
- MGLL (monoglyceride lipase): cellular pActivity 6.51
- REP: biochemical pActivity 6.18
- RORC (RAR related orphan receptor C): biochemical pActivity 5.93

Compound: BIT
